# chr11 16052153 16097433

Organism: Rattus norvegicus
Source: miEAA, miRBase Cluster precursor

microRNAs (4):
- rno-let-7c-1
- rno-mir-125b-2
- rno-mir-3588
- rno-mir-99a
